GO term: mucilage pectin metabolic process
Species: Arabidopsis thaliana
Database: Gene Ontology annotations
Description: The chemical reactions and pathways involving the pectin component of mucilage.
Identifier: GO:0048363
Synonyms: mucilage pectin metabolism
Parent terms: is a pectin metabolic process
Child terms with annotated genes: mucilage pectin biosynthetic process (11)
Aspect: biological process
Evidence codes: IMP mutant phenotype

Genes annotated directly (4):
- GATL5 (galacturonosyltransferase 5): acts upstream of or within, IMP PMID:24092888
- AT4G28370 (RING/U-box superfamily protein): acts upstream of or within, IMP PMID:23482858
- BLH4 (BEL1-like homeodomain 4): acts upstream of or within, IMP PMID:32111623
- BLH2 (BEL1-like homeodomain 2): acts upstream of or within, IMP PMID:32111623

Further genes annotated to more specific terms (10):
IRX14 GAUT11 AT1G28240 AT1G76880 AT3G62820 GAUT10 AT5G49180 LUH GAUT14 AT2G47670
